Disease: Autosomal semi-dominant severe lipodystrophic laminopathy
Species: Homo sapiens
Database: Orphanet rare diseases and associated genes
Description: A rare familial partial lipodystrophy characterized by severe partial lipoatrophy affecting the limbs, trunk, and abdomen, together with faciocervical fat accumulation. Additional manifestations include diabetes, acanthosis nigricans, liver steatosis, and hypertriglyceridemia, as well as low serum leptin and adiponectin levels. Severe cardiac rhythm and conduction disturbances have also been reported.
Identifier: ORPHA:280365
Parent terms: is a Familial partial lipodystrophy; is a Laminopathy with lipodystrophy; is a Rare insulin-resistance syndrome

Associated genes (1):
- LMNA (lamin A/C): disease-causing germline mutation(s), PMID:21346069
